Rubella virus E1 envelope glycoprotein
Homo sapiens, Enrichr library Virus-Host PPI P-HIPSTer 2020

Set type: human proteins that interact, or are predicted to interact, with a virus or viral protein
Resource: http://phipster.org/

Genes (14):
VHL, AP2A1, YWHAQ, YWHAH, YWHAG, SRC, STAT3, CDK2, GRB2, YWHAB, YWHAE, YWHAZ, STAT1, BAG3
